Organism: Homo sapiens
Source: Gene Ontology annotations
Aspect: cellular component
Evidence codes: IBA biological aspect of ancestor; IEA electronic annotation; ISS sequence or structural similarity; NAS non-traceable author statement

Genes annotated directly (9):
- JPH4 (junctophilin 4): part of, IEA; IBA
- CASQ2 (calsequestrin 2): part of, IEA
- RYR3 (ryanodine receptor 3): part of, IEA
- JPH3 (junctophilin 3): part of, IEA; IBA
- JPH1 (junctophilin 1): part of, NAS PMID:10891348; IEA; IBA
- RYR1 (ryanodine receptor 1): part of, IEA
- TRDN (triadin): part of, ISS
- BAG5 (BAG cochaperone 5): part of, ISS; IEA
- JPH2 (junctophilin 2): part of, IEA; IBA

GO term: junctional membrane complex
Complex formed in muscle cells between the membrane of the sarcoplasmic reticulum and invaginations of the plasma membrane (T-tubules).
Identifier: GO:0030314
Parent terms: is a protein-containing complex; part of sarcoplasm
